anterograde axonal transport (GO:0008089)
Drosophila melanogaster, FlyEnrichr library GO Biological Process 2018

Set type: genes annotated to a Gene Ontology biological process

Genes (11):
Kap3, Liprin-alpha, unc-104, Rab1, Aplip1, Fmr1, Khc, Arp1, Klp68D, Klp64D, g
